Organism: Gallus gallus
Source: miRDB v6.0
Method: targets predicted by MirTarget, scored from 50 to 100; a score above 80 is most likely real

Predicted targets, score 80 to 90 (21):
- ADAM22 (ADAM metallopeptidase domain 22)
- CHTF8 (chromosome transmission fidelity factor 8)
- CPSF2 (cleavage and polyadenylation specific factor 2)
- CREG2 (cellular repressor of E1A stimulated genes 2)
- EFHD2 (EF-hand domain family member D2)
- GTPBP6 (GTP binding protein 6 (putative))
- GTPBP8 (GTP binding protein 8 (putative))
- INF2 (inverted formin, FH2 and WH2 domain containing)
- LBH (LBH regulator of WNT signaling pathway)
- LOC107052933 (translation initiation factor IF-2-like)
- MATN4 (matrilin 4)
- PAK2 (p21 (RAC1) activated kinase 2)
- RAB44 (RAB44, member RAS oncogene family)
- RAD51B (RAD51 paralog B)
- RMDN3 (regulator of microtubule dynamics 3)
- RUNX1T1 (RUNX1 translocation partner 1)
- SACK1B (scaffolding CK1 anchoring protein B)
- SYNJ1 (synaptojanin 1)
- TCHP (trichoplein keratin filament binding)
- THL (tyrosine hydroxylase)
- TRAPPC8 (trafficking protein particle complex 8)

Predicted targets, score 90 to 100 (5):
ENAH EXOC6B OSGEPL1 PLG SLC7A13

Transcript models since retired from RefSeq, score 80 or more (10):
- XM_420892
- XM_015275956
- XM_414155
- XM_015282600
- XM_015282771
- XM_015275777
- XM_015282770
- XM_015282776
- XM_015286063
- XM_015301448

microRNA: gga-miR-6700-5p
